GO term: 2-oxoglutarate decarboxylation to succinyl-CoA
Species: Bos taurus
Database: Gene Ontology annotations
Description: The chemical reactions and pathways resulting in the formation of succinyl-CoA from 2-oxoglutarate.  In most organisms, this pathway is part of the TCA cycle and comprises a series of three reactions carried out by a multisubunit complex called the '2-oxoglutarate dehydrogenase complex', even though 2-oxoglutarate dehydrogenase activity describes only one of those reactions. The combination of the three reactions can be summarized as: 2-oxoglutarate + coenzyme A + NAD+ -> succinyl-CoA + CO2 + NADH.
Identifier: GO:0120551
Synonyms: 2-ketoglutarate dehydrogenase system; 2-oxoglutarate dehydrogenase system; 2alpha-ketoglutarate dehydrogenase system
Parent terms: is a 2-oxoglutarate metabolic process; is a succinyl-CoA biosynthetic process; part of tricarboxylic acid cycle
Aspect: biological process
Evidence codes: IEA electronic annotation

Genes annotated directly (2):
- DLD (dihydrolipoamide dehydrogenase): involved in, IEA
- DLST (dihydrolipoamide S-succinyltransferase): involved in, IEA
